# cleavage furrow ingression

Organism: Macaca mulatta
Source: Gene Ontology annotations
Aspect: biological process
Evidence codes: IEA electronic annotation

Advancement of the cleavage furrow from the outside of the cell inward towards the center of the cell. The cleavage furrow acts as a 'purse string' which draws tight to separate daughter cells during cytokinesis and partition the cytoplasm between the two daughter cells. The furrow ingresses until a cytoplasmic bridge is formed.

Genes annotated directly (1):
- ALKBH4 (alkB homolog 4, lysine demethylase): involved in, IEA

Further genes annotated to more specific terms (1):
- ARF1 (ADP ribosylation factor 1)

Identifier: GO:0036090
Synonyms: cleavage furrow contraction
Parent terms: is a cytokinetic process; is a plasma membrane invagination; part of cytoskeleton-dependent cytokinesis
Child terms with annotated genes: mitotic cleavage furrow ingression (1)
